# FYPO:0010022

Organism: Schizosaccharomyces pombe
Source: PomBase single-locus phenotype annotations

Genes whose perturbation gives this phenotype (1):
- pmt3 (small ubiquitin-like modifier pmt3): pmt3-KallR (amino_acid_mutation, Not assayed or wild type, microscopy) PMID:41330900

Identifier: FYPO:0010022
